CD80 biosynthetic process (GO:0035780)
Mus musculus, miEAA, GO Annotations indirect mature

microRNAs (1):
- mmu-miR-542-3p
